GO term: type 2 vasoactive intestinal polypeptide receptor binding
Species: Mus musculus
Database: Gene Ontology annotations
Description: Binding to a type 2 vasoactive intestinal polypeptide receptor.
Identifier: GO:0031892
Synonyms: type 3 PACAP receptor binding
Parent terms: is a vasoactive intestinal polypeptide receptor binding
Aspect: molecular function
Evidence codes: IEA electronic annotation; ISO sequence orthology; ISS sequence or structural similarity

Genes annotated directly (2):
- Adcyap1 (adenylate cyclase activating polypeptide 1): enables, ISS; IEA; ISO
- Vip (vasoactive intestinal polypeptide): enables, ISO
